Organism: Saccharomyces cerevisiae S288C
Source: Saccharomyces Genome Database phenotype annotations (part 9 of 9)

Genes whose perturbation gives this phenotype, continued:
- SPO13: null, systematic mutation set, small defect in vacuolar fragmentation PMID:23383298
- YPL102C: null, systematic mutation set, small defect in vacuolar fragmentation PMID:23383298
- YLR282C: null, systematic mutation set, small defect in vacuolar fragmentation PMID:23383298
- ECM13: null, systematic mutation set, small defect in vacuolar fragmentation PMID:23383298
- CRC1: null, systematic mutation set, small defect in vacuolar fragmentation PMID:23383298
- NDT80 (transcription factor NDT80): null, systematic mutation set, small defect in vacuolar fragmentation PMID:23383298
- STE50: null, systematic mutation set, moderate defect in vacuolar fragmentation PMID:23383298
- GTO3: null, systematic mutation set, small defect in vacuolar fragmentation PMID:23383298
- TPO1: null, systematic mutation set, small defect in vacuolar fragmentation PMID:23383298
- LAM4: null, systematic mutation set, small defect in vacuolar fragmentation PMID:23383298
- RAV1: null, systematic mutation set, small defect in vacuolar fragmentation PMID:23383298
- YOR343C: null, systematic mutation set, small defect in vacuolar fragmentation PMID:23383298
- SCS2: null, systematic mutation set, small defect in vacuolar fragmentation PMID:23383298
- YGR160W: null, systematic mutation set, strong defect in vacuolar fragmentation PMID:23383298
- KCC4: null, systematic mutation set, small defect in vacuolar fragmentation PMID:23383298
- IML2: null, systematic mutation set, small defect in vacuolar fragmentation PMID:23383298
- POM34: null, systematic mutation set, small defect in vacuolar fragmentation PMID:23383298
- YOL037C: null, systematic mutation set, small defect in vacuolar fragmentation PMID:23383298
- AAD4: null, systematic mutation set, small defect in vacuolar fragmentation PMID:23383298
- SNA4: null, systematic mutation set, small defect in vacuolar fragmentation PMID:23383298
- TRP5: null, systematic mutation set, small defect in vacuolar fragmentation PMID:23383298
- FMP46 (putative redox protein): null, systematic mutation set, small defect in vacuolar fragmentation PMID:23383298
- ATS1: null, systematic mutation set, small defect in vacuolar fragmentation PMID:23383298
- TVP38: null, systematic mutation set, small defect in vacuolar fragmentation PMID:23383298
- YOR012W: null, systematic mutation set, small defect in vacuolar fragmentation PMID:23383298
- YME1: null, systematic mutation set, small defect in vacuolar fragmentation PMID:23383298
- CPS1: null, systematic mutation set, small defect in vacuolar fragmentation PMID:23383298
- PEP4: null, systematic mutation set, small defect in vacuolar fragmentation PMID:23383298
- MRPL16: null, systematic mutation set, small defect in vacuolar fragmentation PMID:23383298
- VPS27 (ESCRT-0 subunit protein VPS27): null, systematic mutation set, small defect in vacuolar fragmentation PMID:23383298
- YJL120W: null, systematic mutation set, small defect in vacuolar fragmentation PMID:23383298
- YGR117C (uncharacterized protein): null, systematic mutation set, small defect in vacuolar fragmentation PMID:23383298
- RPD3: null, systematic mutation set, small defect in vacuolar fragmentation PMID:23383298
- MTC5: null, systematic mutation set, strong defect in vacuolar fragmentation PMID:23383298
- TIR2: null, systematic mutation set, small defect in vacuolar fragmentation PMID:23383298
- GID7: null, systematic mutation set, moderate defect in vacuolar fragmentation PMID:23383298
- STO1: null, systematic mutation set, moderate defect in vacuolar fragmentation PMID:23383298
- AKL1: null, systematic mutation set, small defect in vacuolar fragmentation PMID:23383298
- FPR1: null, systematic mutation set, very strong defect in vacuolar fragmentation PMID:23383298
- VPS20: null, systematic mutation set, small defect in vacuolar fragmentation PMID:23383298
- MCA1: null, systematic mutation set, small defect in vacuolar fragmentation PMID:23383298
- TEA1: null, systematic mutation set, small defect in vacuolar fragmentation PMID:23383298
- FKH2: null, systematic mutation set, small defect in vacuolar fragmentation PMID:23383298
- YDR417C: null, systematic mutation set, small defect in vacuolar fragmentation PMID:23383298
- YDR015C: null, systematic mutation set, small defect in vacuolar fragmentation PMID:23383298
- MRPL22: null, systematic mutation set, small defect in vacuolar fragmentation PMID:23383298
- TMA23 (Tma23p): null, systematic mutation set, small defect in vacuolar fragmentation PMID:23383298
- SUT2: null, systematic mutation set, small defect in vacuolar fragmentation PMID:23383298
- CTO1 (Cto1p): null, systematic mutation set, small defect in vacuolar fragmentation PMID:23383298
- IKS1: null, systematic mutation set, small defect in vacuolar fragmentation PMID:23383298
- EGH1 (hydrolase): null, systematic mutation set, small defect in vacuolar fragmentation PMID:23383298
- YDR220C: null, systematic mutation set, small defect in vacuolar fragmentation PMID:23383298
- EMC10: null, systematic mutation set, small defect in vacuolar fragmentation PMID:23383298
- BNA7: null, systematic mutation set, small defect in vacuolar fragmentation PMID:23383298
- APC9: null, systematic mutation set, small defect in vacuolar fragmentation PMID:23383298
- YHR210C (aldose 1-epimerase superfamily protein): null, systematic mutation set, small defect in vacuolar fragmentation PMID:23383298
- SPC1: null, systematic mutation set, small defect in vacuolar fragmentation PMID:23383298
- ATC1: null, systematic mutation set, small defect in vacuolar fragmentation PMID:23383298
- ATG10: null, systematic mutation set, moderate defect in vacuolar fragmentation PMID:23383298
- YUH1: null, systematic mutation set, small defect in vacuolar fragmentation PMID:23383298
- MRX19 (Mrx19p): null, systematic mutation set, small defect in vacuolar fragmentation PMID:23383298
- YPR123C: null, systematic mutation set, small defect in vacuolar fragmentation PMID:23383298
- SET4: null, systematic mutation set, small defect in vacuolar fragmentation PMID:23383298
- GMC1: null, systematic mutation set, small defect in vacuolar fragmentation PMID:23383298
- YIR016W: null, systematic mutation set, small defect in vacuolar fragmentation PMID:23383298
- MUS81: null, systematic mutation set, small defect in vacuolar fragmentation PMID:23383298
- ICE2: null, systematic mutation set, small defect in vacuolar fragmentation PMID:23383298
- YMR158W-B: null, systematic mutation set, small defect in vacuolar fragmentation PMID:23383298
- CKB1: null, systematic mutation set, small defect in vacuolar fragmentation PMID:23383298
- LSM7: null, systematic mutation set, small defect in vacuolar fragmentation PMID:23383298
- ARO9 (aromatic-amino-acid:2-oxoglutarate transaminase): null, systematic mutation set, small defect in vacuolar fragmentation PMID:23383298
- CHZ1: null, systematic mutation set, small defect in vacuolar fragmentation PMID:23383298
- BNI4: null, systematic mutation set, small defect in vacuolar fragmentation PMID:23383298
- AVO2: null, systematic mutation set, small defect in vacuolar fragmentation PMID:23383298
- STE13: null, systematic mutation set, small defect in vacuolar fragmentation PMID:23383298
- SMA2: null, systematic mutation set, small defect in vacuolar fragmentation PMID:23383298
- PMT1: null, systematic mutation set, small defect in vacuolar fragmentation PMID:23383298
- SOP4: null, systematic mutation set, small defect in vacuolar fragmentation PMID:23383298
- PEX13: null, systematic mutation set, small defect in vacuolar fragmentation PMID:23383298
- LEU9: null, systematic mutation set, small defect in vacuolar fragmentation PMID:23383298
- ATP10: null, systematic mutation set, small defect in vacuolar fragmentation PMID:23383298
- YDR537C: null, systematic mutation set, small defect in vacuolar fragmentation PMID:23383298
- ATG38: null, systematic mutation set, small defect in vacuolar fragmentation PMID:23383298
- GAT3: null, systematic mutation set, small defect in vacuolar fragmentation PMID:23383298
- AYR1 (acylglycerone-phosphate reductase): null, systematic mutation set, small defect in vacuolar fragmentation PMID:23383298
- MUD2: null, systematic mutation set, small defect in vacuolar fragmentation PMID:23383298
- MRPL23: null, systematic mutation set, small defect in vacuolar fragmentation PMID:23383298
- VMA1: null, classical genetics, hypertonic shock, defective hypertonically induced vacuole fragmentation: no deep vacuolar invaginations PMID:22787281; null, systematic mutation set, small defect in vacuolar fragmentation PMID:23383298
- TIF2: null, systematic mutation set, moderate defect in vacuolar fragmentation PMID:23383298
- GLK1: null, systematic mutation set, small defect in vacuolar fragmentation PMID:23383298
- TRX2: null, systematic mutation set, small defect in vacuolar fragmentation PMID:23383298
- UME6: null, systematic mutation set, very strong defect in vacuolar fragmentation PMID:23383298
- PSY1: null, systematic mutation set, small defect in vacuolar fragmentation PMID:23383298
- OCA4: null, systematic mutation set, moderate defect in vacuolar fragmentation PMID:23383298
- ART10: null, systematic mutation set, small defect in vacuolar fragmentation PMID:23383298
- NGL1: null, systematic mutation set, small defect in vacuolar fragmentation PMID:23383298
- YLR235C: null, systematic mutation set, strong defect in vacuolar fragmentation PMID:23383298
- SNT2: null, systematic mutation set, small defect in vacuolar fragmentation PMID:23383298
- YIL054W: null, systematic mutation set, small defect in vacuolar fragmentation PMID:23383298
- YOR345C: null, systematic mutation set, small defect in vacuolar fragmentation PMID:23383298
- SDD3: null, systematic mutation set, small defect in vacuolar fragmentation PMID:23383298
- VMA11: null, systematic mutation set, small defect in vacuolar fragmentation PMID:23383298
- GEA1: null, systematic mutation set, small defect in vacuolar fragmentation PMID:23383298
- MRP35: null, systematic mutation set, small defect in vacuolar fragmentation PMID:23383298
- MRPL15 (mitochondrial 54S ribosomal protein mL57 MRPL15): null, systematic mutation set, small defect in vacuolar fragmentation PMID:23383298
- INM1 (inositol monophosphate 1-phosphatase INM1): null, systematic mutation set, small defect in vacuolar fragmentation PMID:23383298
- YBR134W: null, systematic mutation set, small defect in vacuolar fragmentation PMID:23383298
- RAD14: null, systematic mutation set, small defect in vacuolar fragmentation PMID:23383298
- PKR1 (Pkr1p): null, systematic mutation set, small defect in vacuolar fragmentation PMID:23383298
- HOS2: null, systematic mutation set, small defect in vacuolar fragmentation PMID:23383298
- PEP7: null, systematic mutation set, small defect in vacuolar fragmentation PMID:23383298
- BTN2: null, systematic mutation set, small defect in vacuolar fragmentation PMID:23383298
- RIB4: null, systematic mutation set, very strong defect in vacuolar fragmentation PMID:23383298
- TCA17: null, systematic mutation set, small defect in vacuolar fragmentation PMID:23383298
- YBR224W: null, systematic mutation set, small defect in vacuolar fragmentation PMID:23383298
- YRM1: null, systematic mutation set, small defect in vacuolar fragmentation PMID:23383298
- RBL2: null, systematic mutation set, small defect in vacuolar fragmentation PMID:23383298
- AIM7: null, systematic mutation set, small defect in vacuolar fragmentation PMID:23383298
- FSF1: null, systematic mutation set, small defect in vacuolar fragmentation PMID:23383298
- UGA3: null, systematic mutation set, small defect in vacuolar fragmentation PMID:23383298
- RSC1: null, systematic mutation set, small defect in vacuolar fragmentation PMID:23383298
- SGT2: null, systematic mutation set, small defect in vacuolar fragmentation PMID:23383298
- AKR2: null, systematic mutation set, small defect in vacuolar fragmentation PMID:23383298
- YPL077C: null, systematic mutation set, small defect in vacuolar fragmentation PMID:23383298
- YIL089W (uncharacterized protein): null, systematic mutation set, small defect in vacuolar fragmentation PMID:23383298
- ATG17: null, systematic mutation set, small defect in vacuolar fragmentation PMID:23383298
- RCM1: null, systematic mutation set, small defect in vacuolar fragmentation PMID:23383298
- YGR050C: null, systematic mutation set, small defect in vacuolar fragmentation PMID:23383298
- YAP7: null, systematic mutation set, small defect in vacuolar fragmentation PMID:23383298
- PRM4: null, systematic mutation set, small defect in vacuolar fragmentation PMID:23383298
- UME1: null, systematic mutation set, small defect in vacuolar fragmentation PMID:23383298
- PRD1: null, systematic mutation set, small defect in vacuolar fragmentation PMID:23383298
- RTC3: null, systematic mutation set, small defect in vacuolar fragmentation PMID:23383298
- YOR015W: null, systematic mutation set, small defect in vacuolar fragmentation PMID:23383298
- TOM71: null, systematic mutation set, small defect in vacuolar fragmentation PMID:23383298
- YOL075C: null, systematic mutation set, small defect in vacuolar fragmentation PMID:23383298
- RCY1: null, systematic mutation set, small defect in vacuolar fragmentation PMID:23383298
- NDJ1: null, systematic mutation set, strong defect in vacuolar fragmentation PMID:23383298
- YGR130C: null, systematic mutation set, small defect in vacuolar fragmentation PMID:23383298
- RRD1: null, systematic mutation set, small defect in vacuolar fragmentation PMID:23383298
- DOT1: null, systematic mutation set, small defect in vacuolar fragmentation PMID:23383298
- YGR153W: null, systematic mutation set, small defect in vacuolar fragmentation PMID:23383298
- PSP2: null, systematic mutation set, small defect in vacuolar fragmentation PMID:23383298
- GEF1: null, systematic mutation set, moderate defect in vacuolar fragmentation PMID:23383298
- REG1: null, systematic mutation set, small defect in vacuolar fragmentation PMID:23383298
- YGR022C: null, systematic mutation set, small defect in vacuolar fragmentation PMID:23383298
- ASP1: null, systematic mutation set, small defect in vacuolar fragmentation PMID:23383298
- VBA3: null, systematic mutation set, small defect in vacuolar fragmentation PMID:23383298
- ECL1: null, systematic mutation set, small defect in vacuolar fragmentation PMID:23383298
- ACF4: null, systematic mutation set, small defect in vacuolar fragmentation PMID:23383298
- ULS1: null, systematic mutation set, small defect in vacuolar fragmentation PMID:23383298
- TUF1: null, systematic mutation set, moderate defect in vacuolar fragmentation PMID:23383298
- PDE2: null, systematic mutation set, small defect in vacuolar fragmentation PMID:23383298
- PMT6: null, systematic mutation set, small defect in vacuolar fragmentation PMID:23383298
- GAL80: null, systematic mutation set, small defect in vacuolar fragmentation PMID:23383298
- KAR3: null, systematic mutation set, small defect in vacuolar fragmentation PMID:23383298
- KCH1: null, systematic mutation set, small defect in vacuolar fragmentation PMID:23383298
- ALD3: null, systematic mutation set, small defect in vacuolar fragmentation PMID:23383298
- UTP30: null, systematic mutation set, small defect in vacuolar fragmentation PMID:23383298
- PEP12: null, systematic mutation set, strong defect in vacuolar fragmentation PMID:23383298
- GDS1: null, systematic mutation set, small defect in vacuolar fragmentation PMID:23383298
- PEX25: null, systematic mutation set, small defect in vacuolar fragmentation PMID:23383298
- PHM8: null, systematic mutation set, small defect in vacuolar fragmentation PMID:23383298
- NPL3 (mRNA-binding protein NPL3): null, systematic mutation set, small defect in vacuolar fragmentation PMID:23383298
- DLD1: null, systematic mutation set, small defect in vacuolar fragmentation PMID:23383298
- CAP1: null, systematic mutation set, small defect in vacuolar fragmentation PMID:23383298
- IST3: null, systematic mutation set, small defect in vacuolar fragmentation PMID:23383298
- FMP52: null, systematic mutation set, small defect in vacuolar fragmentation PMID:23383298
- PCK1: null, systematic mutation set, small defect in vacuolar fragmentation PMID:23383298
- RPS8A: null, systematic mutation set, small defect in vacuolar fragmentation PMID:23383298
- RRM3: null, systematic mutation set, small defect in vacuolar fragmentation PMID:23383298
- RPL16B: null, systematic mutation set, small defect in vacuolar fragmentation PMID:23383298
- PDC5: null, systematic mutation set, small defect in vacuolar fragmentation PMID:23383298
- KAP123 (karyopherin KAP123): null, systematic mutation set, small defect in vacuolar fragmentation PMID:23383298
- VPS63: null, systematic mutation set, small defect in vacuolar fragmentation PMID:23383298
- KES1: null, systematic mutation set, small defect in vacuolar fragmentation PMID:23383298
- UBA3: null, systematic mutation set, small defect in vacuolar fragmentation PMID:23383298
- NAM8 (Nam8p): null, systematic mutation set, small defect in vacuolar fragmentation PMID:23383298
- ATG9: null, systematic mutation set, small defect in vacuolar fragmentation PMID:23383298
- YBR184W: null, systematic mutation set, small defect in vacuolar fragmentation PMID:23383298
- NIS1: null, systematic mutation set, small defect in vacuolar fragmentation PMID:23383298
- YCK1: null, systematic mutation set, strong defect in vacuolar fragmentation PMID:23383298
- SAS2: null, systematic mutation set, small defect in vacuolar fragmentation PMID:23383298
- YHL005C: null, systematic mutation set, small defect in vacuolar fragmentation PMID:23383298
- SPO11: null, systematic mutation set, small defect in vacuolar fragmentation PMID:23383298
- ARD1: null, systematic mutation set, small defect in vacuolar fragmentation PMID:23383298
- YPR089W: null, systematic mutation set, small defect in vacuolar fragmentation PMID:23383298
- SPT21: null, systematic mutation set, small defect in vacuolar fragmentation PMID:23383298
- YOR072W: null, systematic mutation set, small defect in vacuolar fragmentation PMID:23383298
- YNL194C: null, systematic mutation set, small defect in vacuolar fragmentation PMID:23383298
- IST1: null, systematic mutation set, small defect in vacuolar fragmentation PMID:23383298
- MRS4: null, systematic mutation set, small defect in vacuolar fragmentation PMID:23383298
- HPA2: null, systematic mutation set, small defect in vacuolar fragmentation PMID:23383298
- JJJ1: null, systematic mutation set, small defect in vacuolar fragmentation PMID:23383298
- YNL208W: null, systematic mutation set, small defect in vacuolar fragmentation PMID:23383298
- BUB1: null, systematic mutation set, small defect in vacuolar fragmentation PMID:23383298
- CMG1: null, systematic mutation set, small defect in vacuolar fragmentation PMID:23383298
- ERG28 (Erg28p): null, systematic mutation set, small defect in vacuolar fragmentation PMID:23383298
- RPN13 (proteasome regulatory particle lid subunit RPN13): null, systematic mutation set, small defect in vacuolar fragmentation PMID:23383298
- AGE2: null, systematic mutation set, small defect in vacuolar fragmentation PMID:23383298
- HIS6: null, systematic mutation set, small defect in vacuolar fragmentation PMID:23383298
- RPS10B: null, systematic mutation set, small defect in vacuolar fragmentation PMID:23383298
- PPT2: null, systematic mutation set, small defect in vacuolar fragmentation PMID:23383298
- OPY1 (Opy1p): null, systematic mutation set, small defect in vacuolar fragmentation PMID:23383298
- EMP47: null, systematic mutation set, small defect in vacuolar fragmentation PMID:23383298
- YCT1: null, systematic mutation set, small defect in vacuolar fragmentation PMID:23383298
- SPS4: null, systematic mutation set, small defect in vacuolar fragmentation PMID:23383298
- LAG1: null, systematic mutation set, small defect in vacuolar fragmentation PMID:23383298
- SPE2: null, systematic mutation set, small defect in vacuolar fragmentation PMID:23383298
- HRD3 (ubiquitin ligase complex subunit HRD3): null, systematic mutation set, small defect in vacuolar fragmentation PMID:23383298
- LDO45: null, systematic mutation set, small defect in vacuolar fragmentation PMID:23383298
- APQ13: null, systematic mutation set, small defect in vacuolar fragmentation PMID:23383298
- VAC17: null, systematic mutation set, small defect in vacuolar fragmentation PMID:23383298
- MIH1: null, systematic mutation set, small defect in vacuolar fragmentation PMID:23383298
- YOR238W: null, systematic mutation set, small defect in vacuolar fragmentation PMID:23383298
- SKI8: null, systematic mutation set, small defect in vacuolar fragmentation PMID:23383298
- ATG8: null, systematic mutation set, small defect in vacuolar fragmentation PMID:23383298
- RTC6: null, systematic mutation set, small defect in vacuolar fragmentation PMID:23383298
- ERF2: null, systematic mutation set, small defect in vacuolar fragmentation PMID:23383298
- FIT1: null, systematic mutation set, small defect in vacuolar fragmentation PMID:23383298
- MET28 (Met28p): null, systematic mutation set, small defect in vacuolar fragmentation PMID:23383298
- PTK2: null, systematic mutation set, small defect in vacuolar fragmentation PMID:23383298
- PIH1: null, systematic mutation set, small defect in vacuolar fragmentation PMID:23383298
- ELP2: null, systematic mutation set, small defect in vacuolar fragmentation PMID:23383298
- ARG2: null, systematic mutation set, small defect in vacuolar fragmentation PMID:23383298
- NVJ3: null, systematic mutation set, small defect in vacuolar fragmentation PMID:23383298
- YER046W-A: null, systematic mutation set, small defect in vacuolar fragmentation PMID:23383298
- CUP9: null, systematic mutation set, small defect in vacuolar fragmentation PMID:23383298
- YBR116C: null, systematic mutation set, small defect in vacuolar fragmentation PMID:23383298
- MAG1: null, systematic mutation set, small defect in vacuolar fragmentation PMID:23383298
- YKL136W: null, systematic mutation set, moderate defect in vacuolar fragmentation PMID:23383298
- KEL2: null, systematic mutation set, small defect in vacuolar fragmentation PMID:23383298
- YFS1: null, systematic mutation set, small defect in vacuolar fragmentation PMID:23383298
- YJR056C: null, systematic mutation set, small defect in vacuolar fragmentation PMID:23383298
- MDM1: null, systematic mutation set, strong defect in vacuolar fragmentation PMID:23383298
- IKI3: null, systematic mutation set, small defect in vacuolar fragmentation PMID:23383298
- GPC1: null, systematic mutation set, small defect in vacuolar fragmentation PMID:23383298
- HMG2: null, systematic mutation set, small defect in vacuolar fragmentation PMID:23383298
- YGL218W: null, systematic mutation set, small defect in vacuolar fragmentation PMID:23383298
- ATG42: null, systematic mutation set, small defect in vacuolar fragmentation PMID:23383298
- YER087C-A: null, systematic mutation set, small defect in vacuolar fragmentation PMID:23383298
- UCC1: null, systematic mutation set, small defect in vacuolar fragmentation PMID:23383298
- EBS1: null, systematic mutation set, small defect in vacuolar fragmentation PMID:23383298
- RSF2: null, systematic mutation set, small defect in vacuolar fragmentation PMID:23383298
- HSC82: null, systematic mutation set, small defect in vacuolar fragmentation PMID:23383298
- KAP114: null, systematic mutation set, small defect in vacuolar fragmentation PMID:23383298
- SNF11: null, systematic mutation set, small defect in vacuolar fragmentation PMID:23383298
- OCA2: null, systematic mutation set, small defect in vacuolar fragmentation PMID:23383298
- NTO1: null, systematic mutation set, small defect in vacuolar fragmentation PMID:23383298
- AIM14: null, systematic mutation set, small defect in vacuolar fragmentation PMID:23383298; null, classical genetics, increased fragmentation of vacuoles, and absence of adaptation (fusion) after salt stress PMID:33671669
- SMY2: null, systematic mutation set, small defect in vacuolar fragmentation PMID:23383298
- YPR063C: null, systematic mutation set, small defect in vacuolar fragmentation PMID:23383298
- CTF18: null, systematic mutation set, moderate defect in vacuolar fragmentation PMID:23383298
- DUF1: null, systematic mutation set, small defect in vacuolar fragmentation PMID:23383298
- BUD21: null, systematic mutation set, small defect in vacuolar fragmentation PMID:23383298
- RAD34: null, systematic mutation set, small defect in vacuolar fragmentation PMID:23383298
- DCS2 (5'-(N(7)-methyl 5'-triphosphoguanosine)-(mRNA) diphosphatase): null, systematic mutation set, small defect in vacuolar fragmentation PMID:23383298
- QDR1: null, systematic mutation set, small defect in vacuolar fragmentation PMID:23383298
- LSC1: null, systematic mutation set, small defect in vacuolar fragmentation PMID:23383298
- LIP2: null, systematic mutation set, moderate defect in vacuolar fragmentation PMID:23383298
- YPS1: null, systematic mutation set, small defect in vacuolar fragmentation PMID:23383298
- FMS1: null, systematic mutation set, small defect in vacuolar fragmentation PMID:23383298
- PET123: null, systematic mutation set, small defect in vacuolar fragmentation PMID:23383298
- YJL022W: null, systematic mutation set, small defect in vacuolar fragmentation PMID:23383298
- SKP2: null, systematic mutation set, small defect in vacuolar fragmentation PMID:23383298
- ECM30: null, systematic mutation set, small defect in vacuolar fragmentation PMID:23383298
- DHH1: null, systematic mutation set, strong defect in vacuolar fragmentation PMID:23383298
- HUT1: null, systematic mutation set, small defect in vacuolar fragmentation PMID:23383298
- POM152: null, systematic mutation set, moderate defect in vacuolar fragmentation PMID:23383298
- HXT1: null, systematic mutation set, small defect in vacuolar fragmentation PMID:23383298
- SPO1: null, systematic mutation set, small defect in vacuolar fragmentation PMID:23383298
- MSP1: null, systematic mutation set, small defect in vacuolar fragmentation PMID:23383298
- YEL008W: null, systematic mutation set, small defect in vacuolar fragmentation PMID:23383298
- MCM21: null, systematic mutation set, small defect in vacuolar fragmentation PMID:23383298
- GLO3: null, systematic mutation set, small defect in vacuolar fragmentation PMID:23383298
- YOS9 (Yos9p): null, systematic mutation set, small defect in vacuolar fragmentation PMID:23383298
- MDJ1: null, systematic mutation set, moderate defect in vacuolar fragmentation PMID:23383298
- YBR220C: null, systematic mutation set, small defect in vacuolar fragmentation PMID:23383298
- MPP6: null, systematic mutation set, small defect in vacuolar fragmentation PMID:23383298
- YJR018W: null, systematic mutation set, moderate defect in vacuolar fragmentation PMID:23383298
- FMP30: null, systematic mutation set, small defect in vacuolar fragmentation PMID:23383298
- PAU7: null, systematic mutation set, small defect in vacuolar fragmentation PMID:23383298
- ISW1: null, systematic mutation set, small defect in vacuolar fragmentation PMID:23383298
- MRPL10: null, systematic mutation set, moderate defect in vacuolar fragmentation PMID:23383298

Phenotype: vacuolar morphology: abnormal (sodium chloride)
Parent terms: is a vacuolar morphology: abnormal
